Organism: Mus musculus
Source: Mouse Genome Informatics, Mammalian Phenotype annotations of single-gene genotypes

Genes whose perturbation gives this phenotype (15):
- Gena323: Gena323/Gena323<+>
- Dmd (dystrophin, muscular dystrophy): Dmd<mdx>/Dmd<mdx> PMID:3209690; Dmd<mdx>/Y PMID:3209690
- Gena26: Gena26/Gena26<+>
- Hcrtr2 (hypocretin (orexin) receptor 2): Hcrtr2<tm1Tesc>/Hcrtr2<tm1Tesc> PMID:21368172
- Clmp (CXADR-like membrane protein): Clmp<tm1.1Fgr>/Clmp<tm1.1Fgr> PMID:29361518
- Runx3 (runt related transcription factor 3): Runx3<tm1Yg>/Runx3<tm1Yg> PMID:12093746
- Scn8a (sodium channel, voltage-gated, type VIII, alpha): Scn8a<med>/Scn8a<med>
- Hcrt (hypocretin): Hcrt<tm1Ywa>/Hcrt<tm1Ywa> PMID:21368172
- Adra1d (adrenergic receptor, alpha 1d): Adra1d<tm1Gzt>/Adra1d<tm1Gzt> PMID:15196805
- Ndufs4 (NADH:ubiquinone oxidoreductase core subunit S4): Ndufs4<tm1.1Rpa>/Ndufs4<tm1.1Rpa> PMID:20534480
- Tardbp (TAR DNA binding protein): Tardbp<m1H>/Tardbp<+> PMID:24465814
- pl (paraparesis-lethal): pl/pl
- Lmna (lamin A): Lmna<tm1.1Vde>/Lmna<tm1.1Vde> PMID:22331516
- Myoz1 (myozenin 1): Myoz1<tm1Eno>/Myoz1<tm1Eno> PMID:18846255
- Aspa (aspartoacylase): Aspa<tm1a(EUCOMM)Wtsi>/Aspa<tm1a(EUCOMM)Wtsi> PMID:21625469

Further genes annotated to more specific terms (62):
- Vps16 (VSP16 CORVET/HOPS core subunit)
- Btd (biotinidase)
- Sod2 (superoxide dismutase 2, mitochondrial)
- Hipk2 (homeodomain interacting protein kinase 2)
- Gatm (glycine amidinotransferase (L-arginine:glycine amidinotransferase))
- Twist2 (twist basic helix-loop-helix transcription factor 2)
- Ercc1 (excision repair cross-complementing rodent repair deficiency, complementation group 1)
- Vapb (vesicle-associated membrane protein, associated protein B and C)
- Slc6a5 (solute carrier family 6 (neurotransmitter transporter, glycine), member 5)
- Ndn (necdin, MAGE family member)
- Kcnj6 (potassium inwardly-rectifying channel, subfamily J, member 6)
- Dst (dystonin)
- Elp2 (elongator acetyltransferase complex subunit 2)
- Pcdhg
- Olig2 (oligodendrocyte transcription factor 2)
- Plod1 (procollagen-lysine, 2-oxoglutarate 5-dioxygenase 1)
- fsq
- Strada (STE20-related kinase adaptor alpha)
- Slc6a8 (solute carrier family 6 (neurotransmitter transporter, creatine), member 8)
- Pex7 (peroxisomal biogenesis factor 7)
- Ptchd1 (patched domain containing 1)
- Ppargc1a (peroxisome proliferative activated receptor, gamma, coactivator 1 alpha)
- Inpp4a (inositol polyphosphate-4-phosphatase, type I)
- Htr2c (5-hydroxytryptamine (serotonin) receptor 2C)
- Slc39a14 (solute carrier family 39 (zinc transporter), member 14)
- Zdhhc9 (zinc finger, DHHC domain containing 9)
- Prepl (prolyl endopeptidase-like)
- nd (nodding)
- Ptgs1 (prostaglandin-endoperoxide synthase 1)
- Taok1 (TAO kinase 1)
- Sox2 (SRY (sex determining region Y)-box 2)
- Ugt1a2 (UDP glucuronosyltransferase 1 family, polypeptide A2)
- Cacna1a (calcium channel, voltage-dependent, P/Q type, alpha 1A subunit)
- Dscam (DS cell adhesion molecule)
- Slc26a4 (solute carrier family 26, member 4)
- Atp1a3 (ATPase, Na+/K+ transporting, alpha 3 polypeptide)
- Pmm2 (phosphomannomutase 2)
- Pex13 (peroxisomal biogenesis factor 13)
- Chat (choline O-acetyltransferase)
- Pts (6-pyruvoyl-tetrahydropterin synthase)
- Slc18a3 (solute carrier family 18 (vesicular monoamine), member 3)
- Del(7Ube3a-Snrpn)1Alb
- Zic1 (zinc finger protein of the cerebellum 1)
- Nr2f1 (nuclear receptor subfamily 2, group F, member 1)
- Slc7a7 (solute carrier family 7 (cationic amino acid transporter, y+ system), member 7)
- Wnt1 (WNT family member 1)
- Lamb1 (laminin B1)
- Tor1a (torsin family 1, member A (torsin A))
- Ttpa (tocopherol (alpha) transfer protein)
- 2310039L15Rik (RIKEN cDNA 2310039L15 gene)
- Atcay (ATCAY kinesin light chain interacting caytaxin)
- Tubb4a (tubulin, beta 4A class IVA)
- Glrb (glycine receptor, beta subunit)
- Glra1 (glycine receptor, alpha 1 subunit)
- Mybpc2 (myosin binding protein C, fast-type)
- Slc6a9 (solute carrier family 6 (neurotransmitter transporter, glycine), member 9)
- Clcn1 (chloride channel, voltage-sensitive 1)
- Pcdh15 (protocadherin 15)
- Htra2 (HtrA serine peptidase 2)
- Prrt2 (proline-rich transmembrane protein 2)
- Slc32a1 (solute carrier family 32 (GABA vesicular transporter), member 1)
- Slc12a6 (solute carrier family 12, member 6)

Phenotype: abnormal muscle tone
anomaly in the resting tautness or laxity of a muscle, normally somewhere in the middle of the range between total contraction and total relaxation
Identifier: MP:0004142
Parent terms: is a abnormal muscle physiology
Child terms with annotated genes: muscle hypertonia (12); hypotonia (28); dystonia (25)
